# HSP90AA1

Organism: Homo sapiens
Source: Harmonizome dataset Pathway Commons Protein-Protein Interactions
Set type: interacting protein
Association: protein-protein associations from low-throughput or high-throughput protein-protein interaction data
Measurement: association by data aggregation

heat shock protein 90kDa alpha (cytosolic), class A member 1. The protein encoded by this gene is an inducible molecular chaperone that functions as a homodimer. The encoded protein aids in the proper folding of specific target proteins by use of an ATPase activity that is modulated by co-chaperones. Two transcript variants encoding different isoforms have been found for this gene. [provided by RefSeq, Jan 2012] (NCBI Entrez Gene Database, 3320)

Genes (3162):
AAK1 AAMP AARS1 ABAT ABCD1 ABCD3 ABCE1 ABCF1 ABCF3 ABHD10 ABHD12 ABI1 ABI2 ABL1 ABL2 ABLIM3 ACAA1 ACACA ACACB ACAD11 ACAD9 ACADM ACADVL ACAT1 ACIN1
ACLY ACO2 ACOT8 ACOX1 ACP1 ACSL3 ACSM3 ACTA1 ACTA2 ACTB ACTBL2 ACTC1 ACTG1 ACTG2 ACTL6A ACTN1 ACTN2 ACTN3 ACTN4 ACTR1A ACTR2 ACTR3 ACVR1B ACVR1C ACVR2B
ACVRL1 ADAMTSL4 ADAR ADD3 ADGRV1 ADK ADNP ADRM1 AFDN AFF1 AFF3 AFF4 AFG2A AFG2B AFG3L2 AGFG1 AGK AGL AGO1 AGO2 AGO3 AGO4 AGPAT5 AGRN AHCY
AHNAK AHR AHSA1 AHSA2P AHSG AICDA AIFM1 AIMP1 AIMP2 AIP AIPL1 AJUBA AK2 AKAP1 AKAP11 AKAP19 AKAP5 AKAP7 AKAP8 AKAP9 AKR7A2 AKT1 AKT2 AKT3 ALAD
ALB ALDH18A1 ALDH1B1 ALDH1L2 ALDH2 ALDH3A2 ALDH9A1 ALDOA ALDOC ALG1 ALG2 ALG3 ALK ALPK1 ALYREF AMHR2 AMPD1 ANAPC1 ANAPC10 ANAPC2 ANAPC7 ANGPT2 ANK2 ANKAR ANKFY1
ANKHD1 ANKMY2 ANKRD17 ANKRD49 ANLN ANP32A ANP32B ANXA1 ANXA11 ANXA2 ANXA3 ANXA4 ANXA5 ANXA6 ANXA7 AP1B1 AP1M2 AP2A1 AP2A2 AP2B1 AP2M1 AP2S1 AP3B1 AP3D1 APAF1
APBB1 APBB1IP APC APEH APEX1 API5 APLP1 APMAP APOB APOBEC3B APOE APP APRT AQR AR ARAF ARAP1 ARCN1 AREL1 ARF1 ARF4 ARF5 ARFGEF2 ARFIP1 ARG1
ARGLU1 ARHGAP1 ARHGAP4 ARHGEF1 ARHGEF17 ARHGEF2 ARHGEF6 ARHGEF7 ARID1A ARL1 ARL2 ARL8A ARL8B ARMC5 ARNT ARPC3 ARPC4 ARR3 ARRB1 ARRB2 ASAH1 ASB17 ASB2 ASB3 ASB4
ASB6 ASF1A ASGR1 ASH2L ASNS ASPH ATAD1 ATAD3A ATAD3B ATAD3C ATF2 ATF3 ATG16L1 ATG3 ATG4A ATG4B ATG7 ATIC ATL3 ATM ATP1A1 ATP1A2 ATP1A3 ATP1A4 ATP1B3
ATP2A1 ATP2A2 ATP2A3 ATP2B1 ATP2B2 ATP2B3 ATP2B4 ATP4A ATP5F1A ATP5F1B ATP5F1C ATP5F1D ATP5ME ATP5MF ATP5MG ATP5MK ATP5PB ATP5PD ATP5PF ATP5PO ATP6V1A ATP6V1B2 ATP6V1G2 ATP6V1H ATR
ATRX ATXN10 ATXN2L AUP1 AURKA AURKB AURKC AXIN1 AXL AZGP1 AZI2 B2M BABAM1 BABAM2 BACH1 BAG2 BAG3 BAG4 BAG6 BAIAP2 BANF1 BASP1 BAX BAZ1A BBS9
BBX BCAP31 BCAR1 BCAS2 BCKDHA BCL2 BCL2L2-PABPN1 BCL6 BCL7C BCLAF1 BCR BECN1 BEND5 BET1 BID BIRC5 BLK BLM BLVRB BMAL1 BMP2K BMPR1A BMX BOLA2 BPNT1
BRAF BRCA1 BRD2 BRD4 BRD7 BRD8 BRIX1 BRK1 BRMS1 BSG BTAF1 BTF3 BTK BTRC BUB1 BUB1B BUB3 BUD13 BYSL BZW1 BZW2 C10orf90 C18orf32 C1orf35 C1QBP
C2CD5 C3 C8orf33 CAB39 CABLES1 CABLES2 CACYBP CAD CALB1 CALCOCO2 CALD1 CALM1 CALML5 CALR CALU CAMK1D CAMK1G CAMK2A CAMK2B CAMK2D CAMK2G CAMK4 CAMKK1 CAMKK2 CAMKMT
CAMKV CAMSAP2 CAMSAP3 CAND1 CANX CAP1 CAPG CAPN1 CAPN2 CAPNS1 CAPRIN1 CAPZA1 CAPZB CARD10 CARD9 CARM1 CARS1 CAT CAV1 CAVIN1 CBL CBR3 CBS CBX3 CBX5
CCAR1 CCDC117 CCDC124 CCDC47 CCDC59 CCDC77 CCDC85C CCNA2 CCNB1 CCNB2 CCND1 CCND2 CCND3 CCNE1 CCNE2 CCNJ CCNT1 CCNT2 CCT2 CCT3 CCT4 CCT5 CCT6A CCT7 CCT8
CD247 CD28 CD2AP CD3G CD4 CD44 CD80 CD86 CDC14A CDC16 CDC20 CDC23 CDC27 CDC37 CDC37L1 CDC42 CDC42EP1 CDC5L CDC73 CDCA4 CDH1 CDIPT CDK1 CDK11A CDK11B
CDK12 CDK13 CDK14 CDK15 CDK17 CDK18 CDK2 CDK3 CDK4 CDK5 CDK5R1 CDK5RAP2 CDK6 CDK7 CDK9 CDKN1A CDKN1B CDKN1C CDKN2A CDKN2AIP CDKN2B CDKN2C CDSN CDT1 CEBPE
CELF1 CELF2 CENPF CEP250 CEP290 CEP43 CEP55 CEP57 CEP76 CEP97 CEPT1 CERS2 CFL1 CFLAR CFTR CHAF1A CHCHD3 CHCHD6 CHD1L CHD3 CHD4 CHD7 CHD8 CHEK1 CHERP
CHI3L1 CHLSN CHMP2A CHMP4B CHORDC1 CHP1 CHTF18 CHTOP CHUK CILK1 CIRBP CIZ1 CKAP4 CKAP5 CKB CKM CKMT1A CKS1B CKS2 CLASP1 CLASP2 CLGN CLIC1 CLINT1 CLK2
CLK3 CLNS1A CLP1 CLPB CLPP CLPX CLTA CLTC CLTCL1 CLU CMBL CNBP CNDP2 CNGA3 CNN3 CNOT1 CNOT10 CNOT11 CNOT12 CNOT3 CNOT6 CNTNAP2 CNTRL COA5 COA6
COASY COL1A1 COL8A1 COLGALT1 COPA COPB1 COPB2 COPE COPG1 COPG2 COPS3 COPS5 COPS6 CORO1C CORO7 COX17 COX4I1 COX5A COX5B COX6C COXFA4 CPA1 CPLX1 CPNE3 CPOX
CPS1 CPSF1 CPSF2 CPSF3 CPSF4 CPSF6 CPSF7 CPT1A CPT2 CREBBP CRISPLD2 CRKL CRNKL1 CROCC CRYAB CS CSDE1 CSE1L CSF1R CSK CSN2 CSNK1A1 CSNK1D CSNK1E CSNK2A1
CSNK2A2 CSNK2B CSTA CSTB CSTF3 CTBP1 CTBP2 CTNNA1 CTNNB1 CTNND1 CTPS1 CTPS2 CTSA CTSD CTSH CTTN CUL1 CUL2 CUL3 CUL4A CUL4B CUL5 CUX1 CWC15 CXXC1
CYB5B CYB5R3 CYB5R4 CYC1 CYCS CYFIP1 CYFIP2 CYP2C8 CYP4Z2P CYRIA CYRIB DAD1 DAGLB DAP3 DAPK1 DAPK3 DARS1 DARS2 DAZAP1 DBN1 DBT DCAF7 DCD DCLK2 DCPH1
DCTN1 DCTN2 DCUN1D1 DDAH1 DDB1 DDOST DDR1 DDR2 DDX1 DDX17 DDX18 DDX19A DDX19B DDX20 DDX21 DDX23 DDX24 DDX27 DDX39A DDX39B DDX3X DDX3Y DDX4 DDX41 DDX42
DDX46 DDX47 DDX5 DDX51 DDX6 DECR1 DENND3 DEPDC7 DES DET1 DFFA DGAT2L7P DGKE DGKG DGKZ DHCR24 DHCR7 DHFR DHRS2 DHRS7 DHRS7B DHX15 DHX16 DHX29 DHX30
DHX36 DHX57 DHX8 DHX9 DIAPH1 DIAPH3 DICER1 DIDO1 DIMT1 DKC1 DLAT DLD DLST DLX6 DMAP1 DMPK DMRTA1 DNAAF2 DNAAF4 DNAAF9 DNAH1 DNAJA1 DNAJA2 DNAJA3 DNAJA4
DNAJB1 DNAJB11 DNAJB2 DNAJB6 DNAJB8 DNAJC10 DNAJC11 DNAJC13 DNAJC7 DNAJC9 DNM1 DNM1L DNM2 DNM3 DNMT1 DOCK1 DOCK2 DOCK5 DOCK7 DOCK8 DOK1 DOK7 DPF2 DPM1 DPYSL2
DRC4 DRG1 DSC1 DSC2 DSG1 DSG4 DSN1 DSP DST DTD1 DTX3L DTX4 DTYMK DUT DYNC1H1 DYNC1I2 DYNC1LI1 DYNC1LI2 DYNLL1 DYNLL2 DYRK1A DYRK1B DYRK2 DYRK4 EBNA1BP2
ECH1 ECPAS ECT2 EDC4 EEA1 EEF1A1 EEF1A1P5 EEF1A2 EEF1AKMT3 EEF1B2 EEF1D EEF1E1 EEF1G EEF2 EEFSEC EFTUD2 EGFR EGLN1 EHD1 EHD4 EHMT1 EIF2AK1 EIF2AK2 EIF2AK3 EIF2B4
EIF2D EIF2S1 EIF2S2 EIF2S3 EIF3A EIF3B EIF3C EIF3D EIF3E EIF3F EIF3G EIF3H EIF3I EIF3J EIF3K EIF3L EIF3M EIF4A1 EIF4A2 EIF4A3 EIF4B EIF4E EIF4G1 EIF4G2 EIF4G3
EIF4H EIF5A EIF5A2 EIF5AL1 EIF5B EIF6 ELAVL1 ELF2 ELMO2 ELOB ELOC ELP1 EMD ENAH ENC1 ENGASE ENKD1 ENO1 ENO2 ENO3 EP300 EPAS1 EPB41L3 EPDR1 EPHA1
EPHA2 EPHA3 EPHA4 EPHB1 EPHB6 EPHX1 EPN1 EPPK1 EPRS1 EPS15 EPS15L1 EPS8L2 ERAL1 ERBB2 ERBB3 ERBB4 ERC2 ERCC1 ERCC6L ERGIC3 ERH ERI2 ERLIN1 ERLIN2 ERN1
ERO1A ERP29 ERRFI1 ESD ESR1 ESR2 ESS2 ESYT1 ESYT2 ETF1 ETFA ETV6 EWSR1 EXOC1 EXOC2 EXOC3 EXOC4 EXOC5 EXOC7 EXOSC1 EXOSC10 EXOSC2 EXOSC3 EXOSC4 EXOSC6
EXOSC9 EZR F7 F8 FAF1 FAF2 FAM110B FAM120A FAM162A FAM186B FAM91A1 FANCA FANCC FANCD2 FANCI FAR1 FARSB FASN FASTK FAU FBH1 FBL FBXL12 FBXL13 FBXL14
FBXL15 FBXL18 FBXL2 FBXL3 FBXL8 FBXO10 FBXO17 FBXO2 FBXO22 FBXO24 FBXO25 FBXO27 FBXO28 FBXO3 FBXO34 FBXO38 FBXO4 FBXO40 FBXO6 FBXO9 FBXW11 FBXW2 FBXW5 FBXW7 FBXW8
FCGR1A FCGR2A FCGR3A FDFT1 FEN1 FER FERMT1 FERMT2 FERMT3 FES FGF1 FGF10 FGF16 FGF17 FGF18 FGF19 FGF2 FGF20 FGF22 FGF23 FGF3 FGF4 FGF5 FGF6 FGF7
FGF8 FGF9 FGFR1 FGFR1OP2 FGFR2 FGFR3 FGFR4 FGR FH FHOD1 FIBP FIP1L1 FIS1 FKBP10 FKBP1A FKBP4 FKBP5 FKBP6 FKBP8 FKBPL FLCN FLG2 FLII FLNA FLNB
FLNC FLOT1 FLT3 FLT4 FLYWCH1 FN1 FNIP1 FOXD4L6 FOXK1 FOXK2 FOXM1 FOXP2 FRG1 FRK FSCN1 FTO FTSJ3 FUBP1 FUBP3 FUS FYCO1 FYN FYTTD1 G2E3 G3BP1
G3BP2 G6PD GAB1 GAB2 GABARAP GABARAPL1 GABARAPL2 GAK GALK1 GAN GANAB GAPDH GAR1 GARS1 GART GATAD2A GATAD2B GBA1 GCN1 GDI1 GDI2 GEMIN2 GEMIN4 GEMIN5 GEMIN6
GFAP GFPT1 GFPT2 GID8 GIGYF1 GIGYF2 GIPC1 GLA GLB1 GLMN GLRX3 GLS GLUD1 GLUD2 GM2A GMDS GMNN GMPPA GMPS GNA12 GNA13 GNA14 GNAI1 GNAI2 GNAI3
GNAL GNAO1 GNAS GNAT3 GNB1 GNB1L GNB2 GNB3 GNB4 GNL3 GNL3L GOLGA2 GOLGA7 GOLGB1 GOT1 GP1BB GPC4 GPC6 GPI GPR161 GPRC5A GPS2 GRAP2 GRB10 GRB2
GRB7 GRIA4 GRK2 GRK3 GRK4 GRK5 GRK6 GRK7 GRN GRPEL1 GRSF1 GRWD1 GSDME GSK3A GSK3B GSN GSPT1 GSTK1 GSTM1 GSTP1 GTF2B GTF2I GTF2IRD2 GTF3C1 GTF3C2
GTF3C3 GTF3C4 GTF3C5 GTPBP1 GTPBP4 GTSE1 GUCY1A1 GUCY1A2 GUCY1B1 GUCY1B2 GUCY2F GUK1 GULP1 GYG1 GYS1 GZMA H1-0 H1-1 H1-10 H1-2 H1-3 H1-4 H1-5 H1-6 H2AC21
H2AC4 H2AC7 H2AX H2AZ2 H2BC13 H2BC17 H2BC21 H2BC7 H3-3A H3-4 H4C6 HACD3 HACL2 HADHA HADHB HARS1 HAT1 HAUS7 HAX1 HBA2 HBD HBE1 HBG1 HBG2 HBS1L
HBZ HCFC1 HCFC2 HCK HDAC1 HDAC2 HDAC5 HDAC6 HDAC8 HDHD5 HDLBP HEATR1 HEATR3 HEBP1 HEBP2 HECTD3 HELLS HERC1 HERC4 HERC6 HES1 HEXA HEXIM1 HEXIM2 HEY1
HIBCH HIC2 HIF1A HIF3A HIKESHI HIP1 HIP1R HIPK4 HIRA HIRIP3 HK1 HK2 HLA-A HLA-B HLA-DRA HLA-DRB1 HLA-DRB3 HLA-DRB4 HLA-DRB5 HLTF HM13 HMGA1 HMGB1 HMGB2 HMMR
HNRNPA0 HNRNPA1 HNRNPA2B1 HNRNPA3 HNRNPAB HNRNPC HNRNPCL1 HNRNPD HNRNPDL HNRNPF HNRNPH1 HNRNPH2 HNRNPH3 HNRNPK HNRNPL HNRNPM HNRNPR HNRNPU HNRNPUL1 HNRNPUL2 HOPX HOXA9 HOXB9 HOXC8 HOXC9
HP1BP3 HPRT1 HRAS HRNR HSD17B10 HSD17B12 HSD17B4 HSDL2 HSF1 HSP90AA2P HSP90AA4P HSP90AB1 HSP90AB2P HSP90AB4P HSP90B1 HSPA12A HSPA1B HSPA1L HSPA2 HSPA4 HSPA4L HSPA5 HSPA6 HSPA7 HSPA8
HSPA9 HSPB1 HSPBP1 HSPD1 HSPE1 HSPH1 HTATSF1 HTR7 HUWE1 HYOU1 IARS1 IARS2 IDH1 IDH2 IDS IER3IP1 IFIT1 IFIT1B IFT54 IGF1R IGF2BP1 IGF2BP2 IGF2BP3 IGF2R IGHA1
IGHG1 IGHG2 IGHG3 IGHG4 IGHM IGKC IGKV1-5 IGKV4-1 IGLC1 IGLC2 IGLC3 IGLC6 IK IKBIP IKBKB IKBKE IKBKG ILF2 ILF3 ILK ILKAP IMMT IMPDH2 INPP4B INPPL1
INSRR INTS1 INTS12 INTS13 INTS3 INTS6 INTS8 IP6K2 IPO5 IPO7 IPO8 IPO9 IQCB1 IQGAP1 IQGAP2 IQGAP3 IQSEC1 IRAK1 IRAK2 IRAK3 IRF1 IRF2 IRF3 IRGQ IRS4
ISG15 IST1 ISX ITGA11 ITGA2 ITGA4 ITGA5 ITGAV ITGB1 ITGB1BP2 ITGB2 ITGB3 ITGB4 ITK ITPK1 ITSN2 JAK1 JAK2 JCAD JUN JUP KANSL1 KARS1 KAT5 KATNA1
KBTBD4 KBTBD6 KBTBD7 KCNA5 KCNA6 KCNG1 KCNH2 KCNQ4 KCNS3 KCTD12 KCTD8 KDELR2 KDM1A KDR KEAP1 KHDRBS1 KHSRP KIDINS220 KIF11 KIF21A KIF23 KIF26A KIF27 KIF2C KIF4A
KIF5A KIF5B KIF5C KIFBP KL KLB KLC1 KLF16 KLHL1 KLHL10 KLHL12 KLHL13 KLHL14 KLHL15 KLHL22 KLHL23 KLHL25 KLHL26 KLHL29 KLHL32 KLHL34 KLHL36 KLHL38 KLHL40 KLHL6
KMT2D KMT5C KNL1 KPNA1 KPNA2 KPNB1 KRAS KRT1 KRT10 KRT13 KRT14 KRT15 KRT16 KRT17 KRT18 KRT19 KRT2 KRT24 KRT27 KRT3 KRT31 KRT32 KRT33B KRT35 KRT4
KRT5 KRT6A KRT6B KRT6C KRT7 KRT71 KRT73 KRT75 KRT76 KRT77 KRT78 KRT8 KRT80 KRT81 KRT82 KRT85 KRT9 KRTCAP2 KSR1 KSR2 KTI12 KTN1 KYAT3 KYNU L1RE1
LAD1 LAGE3 LAMB2 LAMP1 LANCL1 LARP1 LARP4B LARP7 LARS1 LAS1L LAT LAT2 LCK LCP1 LCP2 LDHA LDHAL6A LDHB LDLRAP1 LENG1 LENG9 LETM1 LETM2 LGALS1 LGALS3BP
LGALS7B LGMN LIMA1 LIMK1 LIMK2 LIMS1 LIN7A LLGL1 LLGL2 LMAN1 LMAN2 LMNA LMNB1 LMNB2 LMO7 LNX1 LONP1 LOX LPCAT1 LPCAT2 LRP1 LRP1B LRP4 LRPPRC LRRC1
LRRC15 LRRC40 LRRC47 LRRC59 LRRC8C LRRFIP1 LRRFIP2 LRRK2 LRSAM1 LRWD1 LSM1 LSM12 LSM14A LSM2 LSM3 LSM7 LSR LTN1 LTV1 LUC7L2 LYAR LYN LYPLA1 LYPLA2 LYPLAL1
LYZ LZTS2 M6PR MACC1 MACF1 MACROD1 MACROH2A1 MAD1L1 MAD2L1 MAFG MAG MAGED2 MAGEE2 MAGOH MAIP1 MAN1B1 MAP1A MAP1B MAP1LC3A MAP1S MAP2 MAP2K1 MAP2K2 MAP2K3 MAP2K4
MAP2K5 MAP2K7 MAP3K1 MAP3K11 MAP3K12 MAP3K14 MAP3K15 MAP3K2 MAP3K3 MAP3K5 MAP3K6 MAP3K7 MAP3K8 MAP3K9 MAP4 MAP4K1 MAP4K2 MAP4K4 MAP7 MAP7D1 MAP7D2 MAPK1 MAPK14 MAPK15 MAPK4
MAPK7 MAPK8 MAPKAPK2 MAPRE1 MAPRE2 MARCHF9 MARCKS MARK1 MARK2 MARK3 MARK4 MARS1 MARVELD2 MASP1 MAST2 MASTL MAT2A MATK MATR3 MAX MAZ MBD3 MBNL1 MBP MCCC1
MCCC2 MCF2 MCM2 MCM3 MCM4 MCM5 MCM6 MCM7 MCMBP MDH1 MDH2 MDM2 MDM4 MDN1 MED12 MED12L MED14 MED16 MED30 MED4 MED8 MELK MEMO1 MEPCE MERTK
MET METTL13 METTL18 METTL22 MFAP4 MGMT MGST1 MID1 MIF MINK1 MIOS MIS12 MKI67 MKKS MKX MLEC MLF2 MLH1 MLKL MLLT1 MLLT11 MLLT3 MME MMP2 MMRN1
MMS19 MNAT1 MOGS MORF4L1 MORF4L2 MOS MOV10 MPP2 MPRIP MRE11 MRPL12 MRPL16 MRPL19 MRPL43 MRPS11 MRPS14 MRPS17 MRPS18B MRPS22 MRPS23 MRPS25 MRPS26 MRPS27 MRPS28 MRPS34
MRTO4 MS4A2 MSANTD4 MSH2 MSH6 MSI2 MSN MSR1 MST1R MSX1 MTA1 MTA2 MTA3 MTAP MTHFD1 MTHFD1L MTPN MTR MTREX MTRNR2L1 MUSK MVP MYBBP1A MYC MYCBP
MYCBP2 MYDGF MYG1 MYH1 MYH10 MYH14 MYH2 MYH9 MYL12A MYL12B MYL4 MYL6 MYLK2 MYLK3 MYLK4 MYO10 MYO15B MYO18A MYO1B MYO1C MYO1E MYO1F MYO3B MYOCD MYOD1
MZT2B NAA15 NAA38 NACA NACC1 NADSYN1 NANS NAP1L1 NAP1L4 NAPA NARF NAT10 NAXE NBN NBR1 NCAPD2 NCAPG NCAPH NCBP1 NCKAP1 NCKAP1L NCOA5 NCOA7 NCOR1 NCOR2
NCSTN NDC80 NDRG1 NDUFA13 NDUFA2 NDUFA5 NDUFA8 NDUFAF3 NDUFAF4 NDUFS1 NDUFS3 NDUFS7 NEDD4 NEDD8 NEFL NEFM NEK1 NEK11 NEK8 NEK9 NELFB NELFCD NF1 NFIC NFKB1
NFKB2 NFKBIB NFKBIE NFRKB NHERF1 NHLRC1 NIBAN1 NIBAN2 NIF3L1 NIP7 NIPBL NIPSNAP1 NIPSNAP2 NISCH NKRF NLRP12 NLRP2 NLRP3 NLRP4 NME1 NME2 NME2P1 NOC3L NOD1 NOL8
NOLC1 NOM1 NOMO1 NOMO3 NONO NOP10 NOP2 NOP56 NOS1 NOS2 NOS3 NOX5 NPAS2 NPEPPS NPM1 NPRL2 NQO1 NQO2 NR1H3 NR1I2 NR1I3 NR2C2 NR2F2 NR2F6 NR3C1
NR3C2 NRAS NRDC NRF1 NRG1 NSDHL NSF NSL1 NSMAF NSUN2 NSUN5 NTPCR NTRK1 NTRK2 NTRK3 NUAK1 NUAK2 NUCLEOLIN NUDC NUDCD2 NUDCD3 NUDT1 NUDT16L1 NUDT21 NUDT3
NUF2 NUFIP2 NUMA1 NUP107 NUP153 NUP155 NUP188 NUP205 NUP210 NUP214 NUP37 NUP50 NUP62 NUP88 NUP93 NUP98 NXF1 NXPE4 OAT OCIAD2 OCRL OFD1 OGA OGDH OGDHL
OGT OLA1 OPA1 OPLAH ORC2 ORC3 OSBP OSBPL8 OTUB1 OTUD4 OTULINL OXCT1 OXSR1 P3H1 P4HA2 P4HB PABPC1 PABPC3 PABPC4 PABPN1 PACRG PACS1 PAFAH1B1 PAFAH1B3 PAICS
PAIP2 PAK1 PAK4 PAK6 PALM2AKAP2 PAN2 PARD6B PARD6G PARP1 PARP4 PARVA PARVB PASK PAXIP1 PBRM1 PC PCBD1 PCBP1 PCBP2 PCBP3 PCCA PCCB PCF11 PCGF1 PCGF3
PCGF6 PCK2 PCM1 PCMT1 PCMTD2 PCNA PCNT PCP4 PCP4L1 PCYOX1 PDCD10 PDCD2 PDCD6 PDCD6IP PDCD7 PDE4DIP PDGFRB PDHA1 PDHB PDIA3 PDIA4 PDIA6 PDIK1L PDLIM7 PDPK1
PDRG1 PDXK PEA15 PEBP1 PEF1 PELO PELP1 PES1 PFDN2 PFKFB3 PFKL PFKM PFKP PFN1 PFN2 PGAM1 PGAM2 PGAM4 PGAM5 PGD PGK1 PGM2 PGR PGRMC1 PGRMC2
PHB1 PHB2 PHF5A PHGDH PHLDA1 PHLDB3 PI4K2A PI4K2B PI4KA PICALM PIF1 PIGK PIH1D1 PIK3C3 PIK3CA PIK3CB PIK3R1 PIK3R2 PIK3R3 PIK3R4 PIM1 PIM2 PIM3 PIMREG PIN1
PINK1 PIP PIPOX PIWIL1 PIWIL2 PIWIL4 PKDREJ PKLR PKM PKN1 PKN2 PKP1 PKP2 PKP3 PLAA PLAAT4 PLCB3 PLCE1 PLCG1 PLCG2 PLEC PLIN3 PLK1 PLOD1 PLOD3
PLRG1 PLS1 PLS3 PMF1 PML PMVK PNCK PNKD PNN PNP PNPLA2 POF1B POFUT1 POFUT2 POGK POGZ POLD1 POLDIP2 POLDIP3 POLE POLH POLR1A POLR1C POLR1E POLR1G
POLR2A POLR2B POLR2E POLR2H POLR3D POLR3E PON2 POTEKP PPA1 PPA2 PPAN PPARA PPARD PPFIA1 PPIA PPIB PPID PPIF PPIH PPIL1 PPIL2 PPL PPM1A PPM1B PPM1D
PPP1CA PPP1CB PPP1CC PPP1R12A PPP2CA PPP2CB PPP2R1A PPP2R1B PPP2R2A PPP2R2B PPP2R2D PPP2R5C PPP3CB PPP3R1 PPP4C PPP5C PPP6C PPP6R3 PPT1 PRC1 PRCC PRDM1 PRDX1 PRDX2 PRDX3
PRDX4 PRDX5 PRDX6 PREB PRH2 PRKAA1 PRKAA2 PRKAB1 PRKAB2 PRKACA PRKACB PRKACG PRKAG1 PRKAG2 PRKAR1A PRKAR1B PRKAR2A PRKAR2B PRKCA PRKCB PRKCD PRKCE PRKCG PRKCH PRKCI
PRKCQ PRKCSH PRKCZ PRKD1 PRKD2 PRKDC PRKG1 PRKG2 PRKN PRKX PRMT1 PRMT5 PRP4K PRPF19 PRPF3 PRPF31 PRPF38B PRPF39 PRPF4 PRPF40A PRPF6 PRPF8 PRPH PRPSAP2 PRR14L
PRR4 PRRC2C PRSS1 PRXL2A PSAT1 PSD4 PSIP1 PSKH1 PSKH2 PSMA1 PSMA2 PSMA3 PSMA4 PSMA5 PSMA6 PSMA7 PSMB1 PSMB2 PSMB3 PSMB4 PSMB5 PSMB6 PSMB7 PSMC1 PSMC2
PSMC3 PSMC4 PSMC5 PSMC6 PSMD1 PSMD11 PSMD12 PSMD13 PSMD14 PSMD2 PSMD3 PSMD4 PSMD6 PSMD7 PSMD9 PSME3 PSPC1 PSTPIP2 PTBP1 PTBP2 PTBP3 PTCD3 PTCH2 PTGES2 PTGES3
PTK2 PTK2B PTK6 PTMA PTPN1 PTPN11 PTPN23 PTRH2 PTS PUF60 PUM1 PUM2 PURA PUS1 PWP1 PXN PYCR1 PYGB PYGL QARS QDPR QKI QPCT QPCTL R3HCC1
RAB10 RAB11A RAB11B RAB11FIP5 RAB14 RAB15 RAB1A RAB1B RAB21 RAB23 RAB2A RAB2B RAB33B RAB35 RAB39A RAB3C RAB3GAP2 RAB40A RAB5C RAB6A RAB7A RAB8B RABAC1 RAC1 RAC2
RAC3 RACGAP1 RACK1 RAD18 RAD21 RAD23A RAD50 RAD52 RADX RAE1 RAF1 RAG1 RALBP1 RALY RAN RANBP1 RANBP2 RANBP6 RANBP9 RANGAP1 RAP1B RAP2B RAP2C RAPGEF2 RAPSN
RARS1 RASSF1 RASSF5 RAVER1 RB1CC1 RBBP4 RBBP5 RBBP6 RBBP7 RBCK1 RBFOX2 RBL1 RBL2 RBM10 RBM12B RBM14 RBM15 RBM15B RBM17 RBM22 RBM25 RBM28 RBM3 RBM34 RBM39
RBM4 RBM45 RBM4B RBM7 RBMS1 RBMX RBMXL2 RCAN1 RCBTB1 RCBTB2 RCC1 RCC2 RCN2 RCOR1 RDX RECQL4 RELA RER1 RET REV1 RFC1 RFC2 RFC3 RFC4 RFC5
RFT1 RFWD3 RFX1 RFX5 RGS11 RGS3 RGS6 RGS7 RHOA RHOB RHOBTB1 RHOBTB2 RHOC RIF1 RIN2 RING1 RIOK1 RIPK1 RIPK2 RIPK3 RMDN1 RNF10 RNF111 RNF114 RNF130
RNF17 RNF19B RNF2 RNF32-DT RNF40 RNH1 RNMT RNPC3 RNPEP RNPS1 RO60 ROCK1 ROCK2 ROR2 RPA1 RPAP3 RPF2 RPL10 RPL10A RPL10L RPL11 RPL12 RPL13 RPL13A RPL14
RPL15 RPL17 RPL18 RPL18A RPL19 RPL21 RPL22 RPL23 RPL23A RPL24 RPL26 RPL26L1 RPL27 RPL27A RPL28 RPL29 RPL3 RPL30 RPL31 RPL32 RPL34 RPL35 RPL35A RPL36 RPL37A
RPL38 RPL4 RPL5 RPL6 RPL7 RPL7A RPL7L1 RPL8 RPLP0 RPLP0P6 RPLP1 RPLP2 RPN1 RPN2 RPRD1A RPS10 RPS10P5 RPS11 RPS12 RPS13 RPS14 RPS15 RPS15A RPS16 RPS17
RPS18 RPS19 RPS19BP1 RPS2 RPS20 RPS21 RPS23 RPS24 RPS25 RPS26 RPS27 RPS27L RPS28 RPS29 RPS3 RPS3A RPS4X RPS4Y1 RPS5 RPS6 RPS6KA1 RPS6KA2 RPS6KA3 RPS6KA4 RPS6KA5
RPS6KA6 RPS6KB1 RPS6KB2 RPS6KC1 RPS6KL1 RPS7 RPS8 RPS9 RPSA RPTN RRBP1 RRM1 RRP1 RRP36 RRS1 RSL1D1 RSRC2 RTCB RTN4 RTRAF RUNX1T1 RUVBL1 RUVBL2 RXRB S100A10
S100A11 S100A14 S100A16 S100A2 S100A4 S100A6 S100A7 S100A8 S100A9 SACK1D SACK1H SACM1L SACS SAFB SAFB2 SAG SAMHD1 SAP30 SAR1B SARNP SARS1 SART1 SART3 SCAF8 SCAMP3
SCAP SCCPDH SCFD1 SCFD2 SCN3A SCO2 SCRIB SCYL1 SCYL2 SDAD1 SDC3 SDCBP SDF4 SDHA SDHB SEC16A SEC22B SEC23A SEC23B SEC24A SEC24B SEC24C SEC31A SEC31B SEC61A1
SEC61B SEC63 SEH1L SENP3 SEPTIN7 SEPTIN9 SERBP1 SERPINA12 SERPINB12 SERPINB13 SERPINB2 SERPINB3 SERPINB4 SERPINB8 SERPINE1 SERPINH1 SERTAD4 SET SETDB1 SETX SF1 SF3A1 SF3A2 SF3A3 SF3B1
SF3B2 SF3B3 SF3B4 SF3B5 SFI1 SFN SFPQ SFXN1 SFXN3 SGK1 SGK2 SGK3 SGO2 SGPL1 SGTA SH3BGRL2 SH3BP1 SH3RF2 SHC1 SHMT2 SHOC2 SHROOM3 SIK2 SIK3 SIM1
SIM2 SIN3A SIN3B SIPA1L1 SIRT1 SKA1 SKA2 SKA3 SKP1 SKP2 SLC12A3 SLC16A1 SLC1A5 SLC25A1 SLC25A10 SLC25A11 SLC25A12 SLC25A13 SLC25A18 SLC25A22 SLC25A24 SLC25A3 SLC25A4 SLC25A5 SLC25A6
SLC2A1 SLC2A4 SLC34A1 SLC37A4 SLC39A7 SLC3A2 SLC5A3 SLC7A5 SLFN11 SLIRP SLK SMARCA2 SMARCA4 SMARCA5 SMARCAD1 SMARCB1 SMARCC1 SMARCC2 SMARCD1 SMARCE1 SMC1A SMC2 SMC3 SMC4 SMCHD1
SMG1 SMN2 SMYD2 SMYD3 SNAP29 SNAPC4 SNCA SND1 SNRNP200 SNRNP27 SNRNP35 SNRNP40 SNRNP48 SNRNP70 SNRPA SNRPA1 SNRPB SNRPB2 SNRPC SNRPD1 SNRPD2 SNRPD3 SNRPE SNRPF SNRPG
SNTB2 SNU13 SNUPN SNW1 SNX12 SNX2 SNX3 SOCS6 SOD2 SOS1 SP1 SPAG17 SPATA24 SPATA7 SPEN SPG7 SPIN1 SPR SPSB1 SPSB3 SPTAN1 SPTBN1 SPTBN4 SPTLC1 SQOR
SQSTM1 SRC SREBF1 SREK1 SRI SRM SRP14 SRP19 SRP54 SRP68 SRP72 SRP9 SRPK1 SRPK3 SRPRA SRPRB SRPX SRRM1 SRRM2 SRRT SRSF1 SRSF10 SRSF11 SRSF2 SRSF3
SRSF4 SRSF5 SRSF6 SRSF7 SRSF9 SSB SSBP1 SSR1 SSR3 SSR4 SSRP1 SSUH2 ST13 ST6GAL2 STAB1 STAG1 STAG2 STARD13 STAT2 STAT3 STAT5B STAU1 STBD1 STIP1 STK10
STK11 STK24 STK3 STK32B STK32C STK33 STK36 STK38 STK38L STK4 STMN1 STOM STOML2 STON2 STRADA STRADB STRAP STRBP STT3B STUB1 STXBP1 STXBP2 STYK1 SUB1 SUCLA2
SUGP2 SUGT1 SUMF2 SUMO1 SUMO2 SUMO3 SUN2 SUPT16H SUPT5H SUPV3L1 SURF4 SV2A SVIL SVOPL SYK SYMPK SYN2 SYNCRIP SYNE1 SYNE2 SYNGR1 SYNJ2BP TAB1 TAB2 TAB3
TACSTD2 TADA2A TAF12 TAF15 TAF5L TAF9 TAGLN2 TANC2 TANK TAOK1 TAOK3 TARDBP TARS1 TARS2 TBC1D15 TBC1D2B TBK1 TBKBP1 TBL1XR1 TBX22 TCERG1 TCF20 TCF25 TCOF1 TCP1
TDRD9 TEAD2 TEC TECR TEDC1 TEFM TENM3 TENT4A TERF2 TERT TESK1 TESK2 TEX10 TEX15 TF TFAM TFCP2 TFDP3 TFG TFIP11 TFRC TGFBR1 TGFBR2 TGM1 TGM2
TGM3 THAP1 THAP4 THBS1 THEM6 THOC1 THOC2 THOC6 THRAP3 TIA1 TIAL1 TIE1 TIMM10 TIMM21 TIMM23 TIMM44 TIMM50 TIMM9 TJP1 TKT TLK2 TLN1 TLN2 TM9SF2 TMC1
TMED10 TMED2 TMED9 TMEM109 TMEM160 TMEM205 TMEM33 TMEM94 TMOD3 TMOD4 TMPO TMTC2 TMX1 TNFAIP2 TNFAIP3 TNFRSF1A TNIK TNK1 TNK2 TNKS TNNI3K TNPO1 TNPO2 TNPO3 TNRC6A
TNRC6B TNRC6C TNS2 TOMM22 TOMM34 TOMM40 TOMM70 TOP1 TOP2A TOPBP1 TOR1A TOR1B TOX4 TP53 TP53BP1 TP53RK TPI1 TPM1 TPM3 TPM4 TPP1 TPR TPX2 TRA2A TRADD
TRAF1 TRAF2 TRAP1 TRIM10 TRIM17 TRIM2 TRIM21 TRIM24 TRIM25 TRIM28 TRIM32 TRIM33 TRIM36 TRIM37 TRIM41 TRIM45 TRIM49 TRIM56 TRIM7 TRIM73 TRIM74 TRIP11 TRIP12 TRIP13 TRMT1L
TRRAP TRUB1 TSG101 TSLIG3A TSLIG3B TSR1 TSR2 TSSK1B TSSK2 TSSK3 TSSK6 TTBK2 TTC1 TTC4 TTC7A TTC9C TTI2 TTK TTLL12 TTN TUBA1A TUBA1B TUBA1C TUBA3C TUBA3E
TUBA4A TUBA4B TUBA8 TUBAL3 TUBB TUBB1 TUBB2A TUBB2B TUBB3 TUBB4A TUBB4B TUBB6 TUBB8 TUBG1 TUBGCP2 TUBGCP3 TUBGCP4 TUFM TUT4 TWF1 TWF2 TXK TXN TXNDC12 TXNDC5
TYK2 TYMP TYMS TYRO3 U2AF1 U2AF2 U2SURP UBA1 UBA5 UBA52 UBA7 UBAP2L UBASH3B UBB UBC UBD UBE2C UBE2K UBE2L3 UBE2M UBE2N UBE2NL UBE2Q1 UBE2S UBE2V1
UBE3A UBE3B UBE3C UBE4B UBL4A UBL5 UBN1 UBR4 UCHL1 UCHL5 UCK2 UFL1 UGDH ULK3 UMPS UNC45A UNC45B UNC80 UNG UPF1 UPF2 UQCRC1 UQCRC2 URI1 USO1
USP10 USP11 USP15 USP19 USP24 USP26 USP39 USP48 USP49 USP50 USP7 USP9X UTP18 UTRN VAMP2 VAMP3 VAMP8 VAPA VAPB VARS1 VASP VAT1 VAV1 VAV2 VAV3
VBP1 VCAM1 VCL VCP VDAC1 VDAC2 VDAC3 VEGFA VGF VHL VIM VIPAS39 VPS18 VPS33A VPS33B VPS35 VPS36 VPS41 VPS45 VPS51 VPS54 VRK1 VSIG8 VTA1 VTN
WAPL WASF1 WASF2 WASF3 WASHC5 WASL WBP2 WBP4 WDFY3 WDR1 WDR11 WDR18 WDR33 WDR36 WDR41 WDR43 WDR45B WDR48 WDR5 WDR6 WDR62 WDR77 WIZ WNK4 WRNIP1
WSB2 WWP1 XIRP1 XPC XPO1 XPO4 XPO5 XPO6 XPO7 XPOT XRCC4 XRCC5 XRCC6 XRN2 YAE1 YARS1 YBEY YBX1 YBX3 YEATS4 YES1 YIPF1 YKT6 YLPM1 YTHDC2
YTHDF2 YWHAB YWHAE YWHAG YWHAH YWHAQ YWHAZ YY1 ZAP70 ZBED4 ZBTB17 ZBTB20 ZBTB49 ZBTB7C ZC3H18 ZC3H4 ZC3H7B ZC3HAV1 ZC3HAV1L ZC3HC1 ZCCHC8 ZMAT5 ZMPSTE24 ZMYM2 ZNF185
ZNF215 ZNF326 ZNF510 ZNF516 ZNF638 ZNF74 ZNF768 ZNFX1 ZNG1F ZRANB2 ZWILCH ZYX

Link: http://www.ncbi.nlm.nih.gov/gene/3320
